atrial cardiac muscle cell development (GO:0055014)
Danio rerio, FishEnrichr library GO Biological Process GeneRIF

Set type: genes linked to the term through PubMed papers that mention both

Genes (9):
abrab, grem2b, nkx2-5, nkx2.7, nr2f1a, popdc2, rhoua, rock2a, srfa
